carnitine biosynthetic process
Drosophila melanogaster, Gene Ontology annotations

The chemical reactions and pathways resulting in the formation of carnitine (hydroxy-trimethyl aminobutyric acid), a compound that participates in the transfer of acyl groups across the inner mitochondrial membrane.

Identifier: GO:0045329
Synonyms: carnitine anabolism; carnitine biosynthesis; carnitine formation; carnitine synthesis; vitamin Bt biosynthesis; vitamin Bt biosynthetic process
Parent terms: is a amino-acid betaine biosynthetic process; is a carnitine metabolic process
Aspect: biological process
Evidence codes: IBA biological aspect of ancestor; IC inferred by curator; IEA electronic annotation; ISS sequence or structural similarity; TAS traceable author statement

Genes annotated directly (6):
- CG10184 (uncharacterized protein): involved in, IC
- CG10814 (uncharacterized protein): involved in, ISS; IBA; IEA
- CG14630 (uncharacterized protein): involved in, IBA; IEA
- CG5321 (uncharacterized protein): involved in, IBA; IEA
- Shmt (Serine hydroxymethyl transferase): involved in, IC
- Tmlh (Trimethyllysine hydroxylase): involved in, TAS PMID:37140455; IEA; IBA
